Organism: Homo sapiens
Source: MSigDB 2026.2.Hs, GO biological process

Members (24):
- ENGASE (endo-beta-N-acetylglucosaminidase)
- FUT8 (fucosyltransferase 8)
- FUT9 (fucosyltransferase 9)
- GANAB (glucosidase II alpha subunit)
- GANC (glucosidase alpha, neutral C)
- GNPTAB (N-acetylglucosamine-1-phosphate transferase subunits alpha and beta)
- GNPTG (N-acetylglucosamine-1-phosphate transferase subunit gamma)
- MAN1A1 (mannosidase alpha class 1A member 1)
- MAN1A2 (mannosidase alpha class 1A member 2)
- MAN1B1 (mannosidase alpha class 1B member 1)
- MAN1C1 (mannosidase alpha class 1C member 1)
- MAN2A1 (mannosidase alpha class 2A member 1)
- MAN2A2 (mannosidase alpha class 2A member 2)
- MGAT4A (alpha-1,3-mannosyl-glycoprotein 4-beta-N-acetylglucosaminyltransferase A)
- MGAT4B (alpha-1,3-mannosyl-glycoprotein 4-beta-N-acetylglucosaminyltransferase B)
- POFUT3 (protein O-fucosyltransferase 3)
- POFUT4 (protein O-fucosyltransferase 4)
- PRKCSH (PRKCSH beta subunit of glucosidase II)
- ST8SIA1 (ST8 alpha-N-acetyl-neuraminide alpha-2,8-sialyltransferase 1)
- ST8SIA2 (ST8 alpha-N-acetyl-neuraminide alpha-2,8-sialyltransferase 2)
- ST8SIA3 (ST8 alpha-N-acetyl-neuraminide alpha-2,8-sialyltransferase 3)
- ST8SIA4 (ST8 alpha-N-acetyl-neuraminide alpha-2,8-sialyltransferase 4)
- ST8SIA5 (ST8 alpha-N-acetyl-neuraminide alpha-2,8-sialyltransferase 5)
- ST8SIA6 (ST8 alpha-N-acetyl-neuraminide alpha-2,8-sialyltransferase 6)

Gene list: GOBP_N_GLYCAN_PROCESSING
N-glycan processing
Exact source: GO:0006491
